Transcription factor: ZNF22 (zinc finger protein 22)
Species: Homo sapiens
Database: TFLink, small- and large-scale evidence

Targets (921):
A2ML1, AAR2, AASDHPPT, ABCA5, ABCA8, ABCB10, ABCB11, ABCC4, ABCD4, ABCG5, ABI2, ABR, ACIN1, ACLY, ACP6, ACSM2A, ACTMAP, ACVR2A, ADAM19, ADAR, ADCY10, ADGRE1, ADK, ADRA1A, AGFG1,
AGFG2, AGPAT3, AGPAT4, AHI1, AHSA1, AKAP12, AKT2, ALG1, ALG10, ALKBH4, AMZ2, ANAPC5, ANKRD23, ANKRD39, ANKUB1, ANPEP, ANTKMT, ANXA2, AP2M1, AP3B1, APH1B, APOL5, ARGLU1, ARHGAP11B, ARHGAP17,
ARHGAP25, ARHGAP45, ARHGEF38, ARHGEF7, ARID5A, ARPC3, ARRB2, ASB3, ASCC2, ATF7IP, ATF7IP2, ATG10, ATG13, ATG4C, ATP11C, ATP5MF, ATP5MF-PTCD1, ATP5MK, ATP6V0A1, ATP6V0A2, ATP6V1E2, AURKC, B3GNT8, B4GALNT2, BANF1,
BAX, BBS1, BCL11A, BCL6, BCLAF1, BEGAIN, BEX3, BMI1, BMPR1B, BPHL, BRF1, BRPF3, BYSL, C17orf100, C17orf75, C19orf44, C20orf96, C3orf62, C6orf52, CACNA1A, CALD1, CAMKK2, CAMSAP1, CANX, CAPNS1,
CARD10, CARHSP1, CARM1, CASP9, CBFA2T2, CCDC107, CCDC12, CCDC138, CCDC163, CCDC47, CCM2, CCNB3, CCNC, CCNE1, CCSAP, CDC25C, CDC42EP1, CDH10, CDH12, CDH7, CDIPT, CDK12, CELF1, CELF5, CEP83,
CERS2, CFAP299, CHCT1, CHD1, CHFR, CHL1, CHMP2B, CHMP4C, CHMP6, CHPT1, CHRNA2, CIROZ, CLASP1, CLINT1, CLIP2, CLN3, CLTC, CMBL, CNTNAP2, COL12A1, COLGALT2, COMMD4, COPS4, COQ2, COQ3,
COQ5, COQ7, COQ9, CORO1B, COX6A1, COX6B1, CP, CPNE1, CR1L, CREB3L4, CREM, CRYBG2, CRYGD, CRYZL1, CTNNA1, CTNND1, CTXND1, CUTC, CUX1, CYFIP2, CYP2F1, CYTH1, DAPK1, DARS2, DCBLD1,
DCDC2, DCTN6, DDX10, DEFB108B, DEK, DEUP1, DGKE, DGLUCY, DHRS3, DHX29, DHX36, DIP2C, DIPK1A, DLG1, DLGAP2, DMGDH, DNAAF6, DNAH11, DNAH14, DNAJB6, DNAJC11, DNAJC2, DNASE1, DNHD1, DNM1L,
DNTTIP1, DOC2A, DOCK2, DOCK4, DOCK5, DOCK7, DOCK9, DOLK, DONSON, DPM3, DPYSL3, DST, DTD1, DYNC2LI1, DZANK1, E2F2, EBF1, ECT2L, EEF2, EGFL6, EHMT1, EHMT2, EIF1AD, EIF3J, EIF4E,
ELAC1, ELF1, ELP3, EML2, EML5, EML6, EMX2, EN1, ENDOG, ENOX1, EP400P1, EPB41L3, EPM2A, ERAP1, ERCC4, EREG, ERG, ERICH6, ERN2, ESRRB, ETFA, ETFBKMT, EVA1A, F3, F5,
FAHD1, FAM174B, FAM177A1, FAM177B, FAM193A, FAM217B, FAM227B, FAM234A, FAM47B, FANCD2, FAXDC2, FBXL8, FBXO46, FBXW4, FBXW9, FCGR2A, FEZF1, FGD4, FIG4, FKBP10, FLCN, FLOT1, FLT4, FLYWCH2, FOXJ2,
FOXP1, FOXP2, FRMD3, FRMD4A, FSCN1, FSTL4, FUT3, FXYD3, FZD9, GABARAP, GABRR1, GANC, GARIN1B, GARNL3, GARRE1, GAS1, GAS2L3, GATAD2B, GBA1, GCLM, GDF5, GIT2, GLMN, GLO1, GLRX5,
GLS2, GLT1D1, GMFB, GMNC, GMPR, GNAS, GON4L, GOSR1, GPATCH1, GPATCH3, GPBP1L1, GPLD1, GPM6A, GPR160, GPR18, GPR19, GPR85, GPRC5A, GPX4, GRIN2A, GRM7, GSTA4, GSTZ1, GTF3C1, H2AC11,
H2AC25, H2BC11, H3C1, H4C1, HAGH, HARBI1, HAX1, HCFC2, HDAC8, HELZ, HHAT, HIGD2B, HLCS, HMGCL, HMGXB4, HNRNPD, HNRNPH1, HNRNPU, HOMEZ, HOOK2, HOXB3, HPGD, HSP90AA1, HSP90B1, IDH3A,
IFI27L2, IFNA21, IGDCC3, IGFLR1, IGLV2-8, IGLV7-46, IGSF9B, IL16, IL2RA, ING3, INTS14, INTS7, IQCE, IQGAP2, IRAK4, IRGC, ISLR, ITGA5, ITGA8, ITM2A, ITPR2, ITPRID2, IYD, JMJD4, KALRN,
KANSL3, KATNA1, KCNH5, KCTD5, KDM2B, KDM3B, KIF21A, KIF23, KIF2C, KLC4, KLHDC10, KLHL12, KLHL32, KPNA6, KPNA7, KRABD2, KRT19, KRT7, LBR, LCA5, LCA5L, LCORL, LDHB, LGALS3BP, LGALS8,
LHX8, LIN7B, LINGO3, LLGL2, LMAN1, LONP2, LPP, LRCH3, LRIG1, LRRC27, LRRC3, LRRFIP1, LRRIQ1, LRWD1, LSM14A, LTBP4, LUC7L2, LY6G6F, LYRM9, LYSMD1, MACF1, MACROH2A1, MAD1L1, MAP2K5, MAP2K6,
MAP3K7CL, MAPK14, MAPK9, MARS1, MAST1, MAST2, MATN4, MATR3, MDH1, MEIS1, MELK, METAP1D, METTL2B, MFF, MFGE8, MFN1, MFSD2A, MIA2, MIA3, MICAL2, MICAL3, MIER3, MIIP, MKI67, MKNK2,
MLIP, MLLT10, MORF4L2, MPP2, MPPE1, MPZ, MRGPRD, MROH7, MRPL1, MRPL9, MS4A6A, MSI2, MSTN, MSX2, MT-ND4, MT-ND4L, MTHFD1L, MTMR1, MTO1, MTREX, MTRFR, MUC19, MVP, MX2, MYB,
MYBPC1, MYDGF, MYG1, MYNN, MYO19, MYRFL, MZF1, NAA25, NAALADL2, NAB1, NABP1, NAGPA, NAPSA, NAV1, NBEAL1, NBPF1, NBR1, NCOA6, NDUFS7, NECTIN3, NEGR1, NEIL3, NEMF, NFE2, NFKB1,
NFKBID, NFYC, NKAIN1, NKX2-5, NLGN1, NMB, NOS1, NOSTRIN, NPDC1, NR2F1, NRCAM, NRP1, NSL1, NSRP1, NT5DC1, NT5M, NTNG1, NUCB2, NUCKS1, NUDCD3, NUDT21, NUGGC, NUP188, NUP214, NUP62CL,
NUS1, NVL, OASL, OAT, OAZ2, ODF2, ODF4, OGFRL1, OPN5, OR10G2, OR11H4, OR5A1, OR6C75, OSBPL1A, OSBPL8, OTOL1, P2RX4, P3H4, PAGR1, PAK1, PARD3, PARP2, PAXBP1, PCBD2, PCNX2,
PDCD10, PDCD5, PDE1B, PDE4D, PDLIM2, PER1, PF4, PFAS, PGAP1, PGRMC2, PHF21A, PHF7, PHLDB3, PI16, PIGL, PIGV, PIK3IP1, PIK3R1, PKIG, PKMYT1, PKN3, PLAUR, PLBD2, PLEKHO1, PLK3,
PLXDC1, PMCH, PMM1, PNN, POLB, POLR1B, POLR2F, POLR3A, PON2, POT1, PPARA, PPCDC, PPFIA1, PPIP5K2, PPP1R12B, PRC1, PRICKLE1, PRMT6, PRMT9, PRPF40A, PRPF40B, PRR13, PRR14, PRR5L, PRRC2B,
PRRG1, PRRG3, PSG11, PSMA5, PSMA6, PSMB10, PSMC3IP, PTCD1, PTCH1, PTGR1, PTK2B, PTPRG, PUM1, PXMP4, PYDC1, PYM1, QTMAN, RAB26, RABL6, RACK1, RALGPS2, RB1, RBCK1, RBM25, RBM39,
RBM7, RBMS2, RC3H1, RENBP, REPS2, RERE, RERGL, REXO4, RFWD3, RFXAP, RHOQ, RMND5A, RNF217, RNF43, RPA2, RPGRIP1, RPL23A, RPL26, RPL26L1, RPL3, RPL39L, RPL7A, RPL8, RPS14, RPS27L,
RPS29, RPS4X, RPS5, RPS7, RPSA, RPUSD2, RSRP1, RUFY1, RUFY2, RWDD2B, S100A2, S100PBP, SAFB2, SAPCD2, SAR1A, SASH1, SAT1, SAXO5, SAXO6, SCAMP3, SCN3A, SCNM1, SCYL2, SDCBP, SDCCAG8,
SEC11A, SEC14L1, SEL1L3, SELENOK, SEM1, SEMA3A, SENP7, SEPTIN2, SERPINE3, SERPINF1, SETDB2, SEZ6L2, SFRP4, SGSM3, SH3BGRL, SH3TC2, SHLD3, SHROOM4, SIN3B, SIRPB2, SIRPD, SIRT6, SKIC8, SKIDA1, SLC16A1,
SLC20A2, SLC25A13, SLC25A16, SLC25A27, SLC25A3, SLC25A30, SLC25A45, SLC27A2, SLC2A2, SLC35B1, SLC39A1, SLC41A2, SLC4A7, SLC4A8, SLC7A1, SLC7A2, SLC7A8, SLC8B1, SLC9A1, SLC9A6, SLITRK4, SLX9, SMAD7, SMARCC2, SMG5,
SMG6, SMG8, SMIM10L1, SNAP47, SNRPD1, SNX8, SOCS2, SPAG9, SPATA1, SPATA6, SPATS2, SPECC1, SPMIP10, SPOP, SPPL2A, SPPL3, SPRED2, SQSTM1, SRP14, SRP68, SRRD, SRRM1, SSBP1, ST3GAL6, STAG2,
STAT6, STING1, STIP1, STK36, STMP1, STPG1, SULF1, SULT1A1, SUPT5H, SUSD5, SUZ12, SYNE1, SYNM, SYT11, SYTL1, TAAR5, TACO1, TAF13, TAF15, TAF3, TAFA1, TAGAP, TASOR, TATDN3, TBC1D5,
TBKBP1, TBL1XR1, TCEANC, TCF20, TCF4, TCF7L2, TCTN1, TDRD9, TEKT5, TENT2, TFAP4, TFCP2, TFR2, TGFBR3, THUMPD3, TIAM2, TICRR, TIMM44, TIMM8A, TIMM9, TJAP1, TLE2, TLR5, TMC5, TMCO4,
TMEM131L, TMEM139, TMEM14C, TMEM150C, TMEM200A, TMEM248, TMEM260, TMEM59, TMEM79, TMEM87A, TMEM9, TMEM91, TMT1A, TMTC1, TNFRSF13C, TNFRSF9, TNKS, TNNT1, TNRC6A, TOP3A, TPH2, TPTE2, TRAF4, TRAPPC12, TRAPPC13,
TRAPPC2, TRAPPC2B, TRDMT1, TRIM11, TRIM23, TRIP12, TRMT10B, TSEN15, TSPAN12, TTLL13, TXN2, TXNRD2, TYK2, U2SURP, UBAC2, UBAP2, UBASH3B, UBE2D2, UBE3A, UBR1, UCK2, UGP2, UGT2B4, ULK2, UNKL,
UQCC6, UQCRFS1, USE1, USP18, USP39, USP45, USP54, USP9X, UTP11, UTP18, VPS33A, VPS51, VPS53, VPS72, VPS8, VSIG10, WAC, WDFY3, WDR36, WDR54, WDR7, WDR74, WDR76, WDR89, WEE1,
WFDC3, XIAP, XPO6, YAF2, YARS1, YDJC, YIPF6, YLPM1, ZBTB21, ZBTB22, ZBTB35, ZBTB8B, ZCCHC2, ZCCHC7, ZCCHC8, ZDHHC17, ZEB2, ZMYM6, ZMYND19, ZNF146, ZNF177, ZNF207, ZNF217, ZNF224, ZNF236,
ZNF256, ZNF284, ZNF382, ZNF419, ZNF428, ZNF433, ZNF438, ZNF451, ZNF544, ZNF57, ZNF573, ZNF575, ZNF605, ZNF624, ZNF664, ZNF677, ZNF689, ZNF696, ZNF763, ZNF846, ZSWIM4
